Synthesis of IP3 and IP4 in the cytosol
Rattus norvegicus, Reactome, Enrichment Map gene sets

Identifier: 10186073
Note: members projected from human orthologs

Genes (26):
Plch1 Synj1 Plcd3 Plcd4 Calm3 Inppl1 Inpp5j Plcb3 Itpka Plcg1 Plcb1 Pten Plcb4 Itpkb Plcd1 Itpkc Inpp5d Pld4 Plce1 Plcg2 Plcb2 Inpp5b Plch2 Itpk1 Plcz1
Ocrl
